Gene set: ANLN
Species: Homo sapiens
Database: Harmonizome dataset NURSA Protein-Protein Interactions
Description: anillin, actin binding protein. This gene encodes an actin-binding protein that plays a role in cell growth and migration, and in cytokinesis. The encoded protein is thought to regulate actin cytoskeletal dynamics in podocytes, components of the glomerulus. Mutations in this gene are associated with focal segmental glomerulosclerosis 8. Alternative splicing results in multiple transcript variants encoding different isoforms. [provided by RefSeq, Oct 2014] (NCBI Entrez Gene Database, 54443)
Link: http://www.ncbi.nlm.nih.gov/gene/54443
Set type: interacting protein
Association: protein-protein associations by co-occurrence of proteins in complexes recovered using IP-MS
Measurement: protein complex by immuno-precipitation followed by mass spectrometry

Genes (5):
- INF2 (inverted formin 2)
- SRA1 (steroid receptor RNA activator 1)
- ACLY (ATP citrate lyase)
- MEF2A (myocyte enhancer factor 2A)
- ACTA2 (actin alpha 2, smooth muscle)
